Organism: Homo sapiens
Source: Enrichr library Azimuth 2023
Set type: marker genes of a cell type
Resource: https://azimuth.hubmapconsortium.org/

Genes (9):
- SKAP1 (src kinase associated phosphoprotein 1)
- CCL5 (C-C motif chemokine ligand 5)
- IL7R (interleukin 7 receptor)
- PARP8 (poly(ADP-ribose) polymerase family member 8)
- CD2 (CD2 molecule)
- INPP4B (inositol polyphosphate-4-phosphatase type II B)
- CD96 (CD96 molecule)
- TC2N (tandem C2 domains, nuclear)
- ANK3 (ankyrin 3)

Gene set: Adipose-L2-hTcell1
